NR2C1 (nuclear receptor subfamily 2 group C member 1)
Homo sapiens, ChEA3 tissue library, osteoblast

Content: genes co-expressed with the factor in samples of this tissue

Co-expressed genes (300):
UBXN4, PRPF39, MYSM1, ZBED5, DDX5, SRSF11, ZNF655, METTL14, TIA1, NKTR, PAXBP1, ZDHHC17, FNBP4, RP11-295P9.13, LANCL1, TBC1D3P5, PRP4K, POLG2, EXOG, CCDC39, YTHDC2, PPIEL, OVGP1, CCNT2, ZNF418,
TSSK4, ZNF10, CCDC146, BTN2A3P, SUN1, OGA, ZFC3H1, DCAF8, DPY19L4, MARCHF6, MASP2, TRMT13, PNISR, FKTN, TBC1D29P, RNPC3, TBC1D3B, AC005077.14, ZRANB2, COLQ, THOC1, SLC38A2, SPIN3, VPS36, PJVK,
CRYGS, DMTF1, OR2C3, FOXJ3, ZKSCAN8, LRRC39, ETAA1, DCAF17, MARCHF7, GLUD1P3, ZNF300, GLT8D1, RGL4, RIMKLB, NPEPPS, PIGK, RP11-762H8.2, SEPTIN2, THOC2, DGKD, RBM26, ZNF182, ZNF449, DDX17, RP11-488L18.4,
GOLGA8A, CTD-2623N2.3, ZNF251, SLC23A1, GORAB, ABCD3, BTAF1, SON, UBXN7, ZC3H7A, PAN2, ZNF248, RBP5, UBE2FP3, USP48, RNF19A, RCOR3, EBLN2, RALGAPB, SF3B1, ATAT1, DCAF10, CD164, ZNF224, CREBZF,
WDR11, PEX1, ARGLU1, RNF139, IFT80, RP11-228M15.1, RP11-419C5.2, TMEM50B, PLCD4, ZBTB26, AHCYL2, IZUMO4, ZNF84, ANAPC4, SLC44A2, OSBPL7, ARPC4-TTLL3, DAAM1, UBTD2, PLEKHG4, TIGD7, POGZ, FAN1, PPP4R1L, SMC5,
PGAP1, FAM91A1, MRPS31P5, OGT, FBN1, TMEM123, COG3, RP11-114F3.5, ARL6IP5, POGLUT1, RBM5, MED23, ARHGAP29, SPTAN1, ABHD13, TMEM87A, CH17-258A22.4, SAXO4, GP1BA, OTUD4, IKZF5, GTF2I, CGGBP1, DAG1, ADD3,
LRSAM1, NRBP2, TSTD2, RHPN1, AGL, CD58, DPP8, MTERF2, CLIC4, RNF103, SNRNP48, ATP11B, RP3-425C14.6, VPS45, C2CD5, MYLIP, ABI2, VAMP1, RNF38, REV1, RP4-635E18.9, TIAL1, GOLGA6L5P, PRKAA1, RP11-848P1.9,
PREPL, KMT5B, VDAC1P8, RTN3, RP11-521C10.1, ZFP28, CAPN7, FEM1B, CCNL2, FBXO9, TRIM52, ZKSCAN8P1, CDC16, NDFIP1, LPGAT1, NBEAL2, ERCC6, ZNF577, FBXO3, FAM8A1, WDR48, ADAM9, GGNBP2, FCHO2, HP1BP3,
IL1RAP, MYO6, SLC35A1, STK38, PCMTD2, FBXO11, B3GAT2, BMS1P4, RANBP17, PKN2, ANXA9, INCA1, ZMYM5, GPR107, PRSS16, ITFG1, DGKA, KIF28P, KLRA1P, CTD-2010I16.1, ZFP90, SCAF11, PHF10, AJUBA, RPL23P2,
SUPT7L, ZNF852, PARP6, ERAP1, OCLM, SMARCD3, HNRNPDL, IL18BP, TTC14, HERC2P2, HECTD2, RP11-561B11.2, RBM39, MARCHF1, NAPEPLD, RAB30, AFTPH, FSTL1, LATS1, PP2D1, ZNF12, CRYZP1, BCLAF3, SEC31B, SGMS2,
MBP, RBM44, ADCY10P1, IPO8, ZMAT3, LTB4R2, TLCD4-RWDD3, RP11-795F19.5, RP11-949J7.8, NAB1, HEG1, POMT1, HMGB3P20, HCG9P5, GSTA4, AF011889.5, RANBP9, RP11-434D2.10, LAG3, RBMS1, TTC13, NSD3, TRAPPC11, PAFAH1B1, RP11-814E24.3,
CTNNA1, AMZ2P1, BMS1P1, RP4-816N1.8, NCKAP1, MDGA1, TBC1D19, SOS1, ATP6AP2, ODR4, CD46, MSANTD2, SPAG8, RALGPS1, PPP3CB, TARBP1, ZSCAN21, TTBK2, ASAP1, ANO9, NT5C2, SNX14, MFAP5, ELOCP19, NFAT5
